Organism: Homo sapiens
Source: Probes & Drugs

Targets (4):
- BIRC2 (baculoviral IAP repeat containing 2): biochemical pActivity 6.84
- BIRC3 (baculoviral IAP repeat containing 3): biochemical pActivity 6.37
- BIRC7 (baculoviral IAP repeat containing 7): covalent; biochemical pActivity 7.46
- XIAP (X-linked inhibitor of apoptosis): biochemical pActivity 7.55

Compound: PD224947
